Aland Island eye disease
Xenopus tropicalis, Alliance of Genome Resources disease annotations

An eye disease characterized by fundus hypopigmentation, decreased visual acuity, nystagmus, astigmatism, myopia and defective darkness adaptation and has material basis in mutation in the CACNA1F gene.

Identifier: DOID:0050630
Synonyms: AIED; Forsius-Eriksson syndrome; Forsius-Eriksson type ocular albinism; ocular albinism, type II
Parent terms: is a X-linked recessive disease; is a retinal disease; is a Albinism
Evidence codes: IEA electronic annotation

Associated genes (1):
- cacna1f (calcium channel, voltage-dependent, L type, alpha 1F subunit): implicated via orthology, IEA based on CACNA1F (Hsa)
